# IRF8 (interferon regulatory factor 8)

Organism: Homo sapiens
Source: ChEA3 tissue library, colon
Content: genes co-expressed with the factor in samples of this tissue

Co-expressed genes (300):
HLA-DMB, HLA-DOA, HLA-DPB1, CXCR4, IRAG2, HLA-DMA, HLA-DRB1, HLA-DRA, HLA-DQB1, CD72, KLHL6, CIITA, WDFY4, DOCK2, HLA-DPA1, LPXN, FGD2, LY86, CD4, CD22, DTX1, DOCK10, HTR3A, ARHGEF6, CD19,
IKZF1, DAPP1, CLECL1, STAP1, IL10RA, MAP4K1, NCKAP1L, ADA2, SP140, PAX5, RASSF5, INPP5D, PTGER4, STAT5A, PTK2B, MS4A1, SLAMF7, BLK, CLEC17A, CELF2, WIPF1, CD180, ADAM28, LY9, NAPSB,
GPR132, BTLA, CD48, MPEG1, NFATC2, RHOH, ST8SIA4, HLA-DOB, HLA-DRB4, CD1C, GCSAM, SFMBT2, NLRC5, CYLD, BTG1, PLEKHA2, SUSD6, NFKB1, CD86, SEMA4A, RUNX3, CCR6, UCP2, PARVG, KDM6B,
AKNA, IRF1, MAN2B1, DOCK8, BTK, PTPRC, MAP3K8, PNRC1, IL16, IRF4, P2RX5, STK17B, ITGA4, GNGT2, SLAMF1, HCLS1, CD53, GPRIN3, RCSD1, LAPTM5, POU2F2, CD28, DENND1C, TIFAB, PTPN22,
RFTN1, FGL2, ELMO1, CYBB, ST6GAL1, LCP2, STAT6, ENTPD1, TLR10, ZFP36, CD1D, LDLRAD4, CD83, SLC15A3, LCP1, GPR183, TMC8, TMEM273, TRAF1, PIK3CG, ARHGDIB, TNFAIP3, P2RY8, CD2, PIK3IP1,
NFKBIZ, JAK3, UBA7, ZHX2, PIK3R5, SLAMF8, CD84, ZNF331, PRDM1, FCRL3, FCRL1, RAPGEF1, FCRLA, CSF1R, CXCR5, CCR5, HSH2D, SAMHD1, CD80, EDEM1, IL21R, RGS1, BANK1, CYRIA, PRKCB,
ISG20, SMAP2, TIGIT, MOB3A, ETV6, BTN3A1, FCRL2, ICOS, ITGB7, EVI2A, ACAP1, SASH3, SLA, IFI16, PIK3AP1, GBP2, SPOCK2, TAP1, NFKBIA, CPVL, LILRB1, CYTIP, EVI2B, SAMSN1, SP110,
EPSTI1, BTN3A3, IFI30, CPNE5, SNX20, TNFSF8, CCR7, CD79B, EVL, PDE7A, CD37, CBFA2T3, FCGR2B, CR2, PTPN7, LSP1, CARD11, SARAF, FYB1, CLEC2D, PSD4, CCDC88B, PTPN18, PTPN6, NR4A2,
SLAMF6, ZC3H12D, ITGAL, ARHGAP25, YPEL5, IPCEF1, SEMA4D, CYSLTR2, KLRB1, TASL, ETS1, NR4A3, FCMR, RP11-488L18.4, IL18BP, IRF9, TMC6, CD40LG, ADGRG5, STAT2, GPR171, SRGN, CD6, TNFRSF14, THEMIS2,
SEPTIN1, CLK1, ARID5A, PDCD1, SSH2, BCL2, NFKBID, CTSS, ELF1, SATB1, CTSH, FNBP1, PLCB2, RASSF4, AOAH, LAT2, TAGAP, RNASET2, GGA2, SEPTIN6, FCER1A, FERMT3, MICAL1, IKZF3, TNFRSF13C,
DNASE1L3, APOL3, CD96, ARHGAP30, CORO7, CLEC10A, VAV1, DGKA, AC013264.1, MRTFA, GTPBP1, RASAL3, TAMALIN, TSC22D3, NRROS, IRF2, MGAT1, ATP2A3, WAS, VAMP1, MYD88, AIM2, RPL32P1, ASTL, ZEB2,
ARHGAP9, N4BP2L1, FPR3, NLRP3, CERKL, FCER2, GVINP1, PIM2, RUBCN, GSAP, DBNL, NLRC3, FLT3, MYO1G, PTPRE, NFKBIE, ITSN2, ADCY7, MAFB, DOK2, LINGO3, ENPP2, CARMIL2, GMIP, CD69
